cyclin-dependent protein serine/threonine kinase activity
Saccharomyces cerevisiae S288C, Gene Ontology annotations

Cyclin-dependent catalysis of the reactions: ATP + protein serine = ADP + protein serine phosphate, and ATP + protein threonine = ADP + protein threonine phosphate.

Identifier: GO:0004693
Synonyms: CDK activity; CDK, catalytic subunit activity; cyclin-dependent protein kinase, intrinsic catalyst activity
Parent terms: is a protein serine/threonine kinase activity; is a cyclin-dependent protein kinase activity
Aspect: molecular function
Evidence codes: IBA biological aspect of ancestor; IDA direct assay; IEA electronic annotation; IMP mutant phenotype; ISS sequence or structural similarity; NAS non-traceable author statement

Genes annotated directly (8):
- KDX1 (putative protein kinase KDX1): enables, IBA
- SSN3 (cyclin-dependent serine/threonine protein kinase SSN3): enables, IDA PMID:11331604; IEA; IBA; ISS PMID:7732022
- KIN28 (TFIIH complex serine/threonine-protein kinase subunit KIN28): enables, IBA
- SGV1 (cyclin-dependent serine/threonine protein kinase SGV1): enables, IDA PMID:10982824; IEA; IBA
- CAK1 (cyclin-dependent protein kinase-activating kinase CAK1): enables, IEA
- PHO85 (cyclin-dependent serine/threonine-protein kinase PHO85): enables, IDA PMID:12407105; IDA PMID:19823668; IDA (part of protein destabilization; has input SRL3) PMID:38233717; IMP (part of protein destabilization; has input SRL3) PMID:38233717; 7 more
- CDC28 (cyclin-dependent serine/threonine-protein kinase CDC28): enables, IDA (part of G1/S transition of mitotic cell cycle) PMID:2142620; IDA (has input SAC6) PMID:27068241; IEA; IBA
- CTK1 (cyclin-dependent serine/threonine protein kinase CTK1): enables, IDA PMID:7565723

Complexes and other annotated entities (19):
- Carboxy-terminal domain protein kinase complex: enables, IDA PMID:11118453
- CLB5-CDC28 kinase complex: enables, IDA (part of positive regulation of ATP-dependent activity; has input YTA7) PMID:34471130; IDA (part of positive regulation of nucleosome disassembly; has input YTA7) PMID:34471130
- PCL7-PHO85 kinase complex: enables, NAS PMID:9032248
- PCL9-PHO85 kinase complex: enables, IDA PMID:19823668
- CKM complex: enables, IDA PMID:12200444
- PCL10-PHO85 kinase complex: enables, IDA PMID:9584169
- PCL2-PHO85 kinase complex: enables, IDA PMID:9843683
- General transcription factor complex TFIIK: enables, IDA PMID:11839796
- CLN3-CDC28 kinase complex: enables, IDA PMID:10913169
- PCL5-PHO85 kinase complex: enables, IDA PMID:12101234
- PCL1-PHO85 kinase complex: enables, IDA PMID:9725902
- CLB2-CDC28 kinase complex: enables, IDA PMID:26801641
- PHO80-PHO85 kinase complex: enables, IDA PMID:8108735
- PCL6-PHO85 kinase complex: enables, NAS PMID:9032248
- BUR1-BUR2 kinase complex: enables, IDA PMID:10982824
- CLG1-PHO85 kinase complex: enables, IDA PMID:20417603
- PCL8-PHO85 kinase complex: enables, IDA PMID:12407105
- CLN2-CDC28 kinase complex: enables, IDA PMID:10913169
- CLB3-CDC28 kinase complex: enables, IDA (part of alpha helical protein insertion into mitochondrial outer membrane; occurs in cytosol; has input TOM6) PMID:25378463; IMP (part of alpha helical protein insertion into mitochondrial outer membrane; occurs in cytosol; has input TOM6) PMID:25378463
